Xylose metabolism
Homo sapiens, Human Protein Atlas

Genes (2):
- DCXR (dicarbonyl and L-xylulose reductase)
- XYLB (xylulokinase)
